nuclear export
Caenorhabditis elegans, Gene Ontology annotations

The directed movement of substances out of the nucleus.

Identifier: GO:0051168
Synonyms: export from nucleus; nucleus export; substance nuclear export
Parent terms: is a nucleocytoplasmic transport
Child terms with annotated genes: ribosomal subunit export from nucleus (10); RNA export from nucleus (41); protein export from nucleus (10)
Aspect: biological process
Evidence codes: IBA biological aspect of ancestor; IEA electronic annotation

Genes annotated directly (4):
- C53H9.2 (Large subunit GTPase 1 homolog): involved in, IEA
- npp-9 (Nuclear Pore complex Protein): involved in, IBA
- ran-2 (Ran GTPase-activating protein 2): involved in, IBA
- tsr-1 (Xpo1 domain-containing protein): involved in, IEA

Further genes annotated to more specific terms (55):
aly-1, aly-2, aly-3, C02B10.4, C27F2.10, C27F2.4, ddx-19, dss-1, eif-6, F13B12.1, hel-1, hsp-90, mcm-3AP, ncbp-1, ncbp-2, npp-10, npp-11, npp-13, npp-14, npp-15, npp-2, npp-21, npp-4, npp-5, npp-6,
npp-7, npp-8, nxf-1, nxf-2, nxt-1, par-5, pgl-1, pro-3, rae-1, ran-1, ran-5, T01C3.2, T16G12.6, T23D8.3, T25G3.3, tag-115, thoc-1, thoc-2, thoc-3, thoc-5, thoc-7, ubql-1, xpo-1, xpo-2, xpo-3,
xpo-7, Y53G8AR.6, Y69A2AR.16, Y71H2B.2, ZK792.5
